Organism: Homo sapiens
Source: miEAA, NPInter mature

microRNAs (6):
- hsa-miR-654-3p
- hsa-miR-20a-3p
- hsa-miR-656-3p
- hsa-miR-499a-3p
- hsa-miR-362-3p
- hsa-miR-197-3p

microRNA set: SETBP1
